Organism: Homo sapiens
Source: CellMarker 2.0
Tissue: Pancreas
Condition: Pancreatic Ductal Adenocarcinoma

Marker genes (4):
- ALDH1A1 (aldehyde dehydrogenase 1 family member A1): experiment (PMID 33819739)
- CD44 (CD44 molecule (IN blood group)): experiment (PMID 33819739)
- CD9 (CD9 molecule): experiment (PMID 31685994)
- NOTCH2 (notch receptor 2): experiment (PMID 33819739)

Cell type: Cancer stem cell, Pancreas, Pancreatic Ductal Adenocarcinoma
Papers: CD9 identifies pancreatic cancer stem cells and modulates glutamine metabolism to fuel tumour growth. Nature cell biology 2019 (PMID 31685994) | Single-cell RNA-seq reveals dynamic change in tumor microenvironment during pancreatic ductal adenocarcinoma malignant progression. EBioMedicine 2021 (PMID 33819739)
